resistance to chemicals: normal (Congo Red)
Nakaseomyces glabratus CBS 138, Candida Genome Database phenotype annotations

Parent terms: is a resistance to chemicals: normal

Genes whose perturbation gives this phenotype (1):
- BRE1 (E3 ubiquitin-protein ligase BRE1): null, haploid, classical genetics PMID:40850399
